# ZNF226 (zinc finger protein 226)

Organism: Homo sapiens
Source: ChEA3 tissue library, cervix
Content: genes co-expressed with the factor in samples of this tissue

Co-expressed genes (300):
AP4S1 HYPK SAG MPLKIP ZNF713 LSM8 TSPAN31 P2RX4 TMEM192 ATG12 PKD1L2 TMEM138 MAP3K8 ALG11 SRP19 CCNH ALPK1 LIN28A ZNF430 CLK4 SLC30A4 HINFP GIPR PAAF1 ZNF793
CHCHD7 A1BG RNF115 ZNF234 TTC7B FSAF1 TRIM13 LYRM2 TRIM73 RILPL2 XKR9 RPP14 LIPT1 EXOSC1 BTBD19 ZC3H8 USP15 BBIP1 CYP1A2 FMC1 ADGRD2 SMIM7 CYB5R4 SLC35E3 ABHD1
SPATA6L MED28 ZNF774 ZNF527 ZNF490 P2RX5-TAX1BP3 GALR1 ZNF665 ANKRD44 CCDC30 GPN2 GTF2H5 EIF4EBP3 BCL2L15 LYPD5 NME6 CCDC90B SAR1B MYT1L CFP ZNF431 MR1 CA13 ITK GLB1L3
HUS1 ZNF766 TSPAN10 USHBP1 ZNF556 TMEM106A TET2 SPRYD4 ZNF554 MAP3K13 ZMYM6 RP11-44F14.1 CASP8 ZNF283 USP49 WDR31 SGK3 RAB21 RRN3P1 ALDH2 USP8 SLC4A5 ZNF7 CDKAL1 GTF2IRD2
CRBN CARF VAV1 MYO9A ZNF225 INPP5B AC002543.2 BCL2L14 CTD-2521M24.4 LIPG CYP4F8 VTI1A SLC4A8 LLPH ZNG1E THAP6 PABIR3 IGHVII-30-43 CRYZL1 C2orf81 TAFA2 SLC7A7 SLC2A5 LRRC37A9P ESCO1
C9orf72 UEVLD SENP7 ZNF252P UPB1 SCLT1 ZNF230 OPRD1 TMEM266 FAM221A CTC-539A10.7 RPAIN F2RL3 SDF2 SCAND2P N4BP2L1 SLC9A4 TANK ST18 LILRA3 LRRC57 BEST1 NMNAT1 PIK3AP1 RUNX3
FCAR ZNF277 OSM SCAPER RGS2 CLN5 RENBP CIDECP1 RCSD1 STX3 ZNHIT3 SPN FGD4 CLEC4E RSRC2 SDHAF4 PTPN2 LCMT2 IL1B MOSPD2 ZNF791 QPCT CPPED1 STOML1 GLIPR1
RNFT1 PHAX BCL2A1 MORN1 ZNG1B PRR27 SLC25A21 ACSL1 CAPS CEP135 ZNF669 PNRC1 MS4A7 ASPA CNKSR3 NPFFR1 ECD LYST CD36 UBE2W CHN2 NPL ZNF382 CMC1 PDE6A
SLC51A TLR4 CALCOCO2 RPS27L PDCD6IPP2 RASGRP3 FAAP24 C5orf58 S100A12 CLEC7A SH2D3A CARD16 RP11-169L17.3 PRDM5 ATAD3C SAT1 ACBD7 TNFRSF9 GRM7 PARP8 SPACA6 IRAK4 RNASE6 MRPL57 CREB5
CYB5A ZC3H12D IL6 LY86 POU5F1 CYB561A3 DISP2 TREM1 MCF2L2 PSMD9 C3orf62 PIK3C3 RP11-307A17.2 CYRIA PPM1K TSLIG3C KIF6 PLEK Z97634.3 SINHCAFP3 CCDC82 CLEC4D ZNF843 CATSPERG RHOH
DNAJC18 HDIP1 LILRA1 RPS18P13 ZSCAN16 MYO15A ZNF329 MCTP1 CNPY4 EREG TBCCD1 MS4A4A RSRP1 AGBL4 HLA-DQA1 PINLYP MGAT4A ABRAXAS1 GMFG CD48 TRNAU1AP GVQW1 HAP1 VSNL1 NAGK
CLEC4A IAH1 CD53 ZNF568 GINS4 C15orf40 EIF1B FPR2 ZNF426 RP11-444E17.6 ACTG1P17 FAM177A1 HTR7P1 TVP23A PLAUR PRKCB RPL21P107 HACD4 FPR1 CNOT4 RP11-271C24.3 CCDC152 FCGR3A DERL2 BST1
